pseudophosphatase activity
Caenorhabditis elegans, Gene Ontology annotations

Maintains the phosphorylation state of certain molecules by associating with them and preventing them from associating with active phosphatases, and thus inhibiting the enzyme activity without interacting with the enzyme. Often pertains to proteins belonging to dual-specificity phosphatase family but lacking critical active site residues.

Identifier: GO:0001691
Parent terms: is a phosphatase inhibitor activity
Aspect: molecular function
Evidence codes: NAS non-traceable author statement

Complexes and other annotated entities (1):
- Egg-3/4/5 MBK-2 complex: enables, NAS PMID:19879842
